Organism: Mus musculus
Source: CellMarker 2.0
Tissue: Blood
Condition: normal

Marker genes (14):
- Itgam (integrin alpha M): experiment (PMID 34038722, 34289931)
- Cd68 (CD68 antigen): experiment (PMID 31681320)
- Ptprc (protein tyrosine phosphatase receptor type C): experiment (PMID 31829999, 34289931)
- Gsr (glutathione reductase): reported as Gr-1; experiment (PMID 18438914)
- Klf4 (Kruppel-like transcription factor 4 (gut)): experiment (PMID 33320841)
- Irf8 (interferon regulatory factor 8): experiment (PMID 33320841)
- Ly6c1 (lymphocyte antigen 6 family member C1): experiment (PMID 34038722)
- F13a1 (coagulation factor XIII, A1 subunit): experiment (PMID 32424270)
- Cd14 (CD14 antigen): experiment (PMID 31681320, 31829999); single-cell sequencing (PMID 28759029)
- Csf1r (colony stimulating factor 1 receptor): reported as CD115; experiment (PMID 33320841, 34289931)
- Cx3cr1 (C-X3-C motif chemokine receptor 1): review (PMID 32582197)
- Itgax (integrin alpha X): single-cell sequencing (PMID 28759029)
- Fcgr3 (Fc receptor, IgG, low affinity III): reported as CD16; single-cell sequencing (PMID 28759029)
- Ccr2 (C-C motif chemokine receptor 2): review (PMID 32582197)

Cell type: Monocyte, Blood
Cell Ontology: CL:0000576
Papers: Dynamics of the inflammatory response after murine spinal cord injury revealed by flow cytometry. Journal of neuroscience research 2008 (PMID 18438914) | Simultaneous epitope and transcriptome measurement in single cells. Nature methods 2017 (PMID 28759029) | Compromised Bone Healing in Aged Rats Is Associated With Impaired M2 Macrophage Function. Frontiers in immunology 2019 (PMID 31681320) | Soluble PD-L1 improved direct ARDS by reducing monocyte-derived macrophages. JCI insight 2019 (PMID 31829999) | Putative cell type discovery from single-cell gene expression data. Nature methods 2020 (PMID 32424270) | Revising CX3CR1 Expression on Murine Classical and Non-classical Monocytes. Frontiers in immunology 2020 (PMID 32582197) | A road map from single-cell transcriptome to patient classification for the immune response to trauma. JCI insight 2020 (PMID 33320841) | Suppressive neutrophils require PIM1 for metabolic fitness and survival during chronic viral infection. Cell reports 2021 (PMID 34038722)
